Transcription factor: NR1I3 (nuclear receptor subfamily 1 group I member 3)
Species: Homo sapiens
Database: ChEA3, GTEx co-expression library
Content: the 300 genes whose expression follows the factor's most closely across GTEx samples

Co-expressed genes (300):
SLC27A5, PROC, ABCG5, C3P1, AGXT, APOC4, F7, CYP2C9, SLC22A25, AFM, KLKB1, ABCC6P1, GLYCTK, F12, HGFAC, MAT1A, UPB1, FMO3, UROC1, TTC36, GCGR, APOC2, GBP7, PLGLA, CYP2C8,
PIPOX, TMPRSS6, HISLA, ABCG8, SLC22A1, LINC02499, PROZ, DBH-AS1, SLC22A7, PAH, RDH16, ADH6, EHHADH, SMLR1, APOM, APOC3, ACSM2A, CYP2D7, CYP4A22, SERPIND1, CLDN14, SLC2A2, CYP2D6, KNG1, FAM99B,
LPAL2, SLC10A1, ANGPTL3, DMGDH, SLC22A9, ACSM5, ABCC6, HAO1, PON1, BAAT, ADH4, A1CF, GYS2, ITIH1, FTCD, HAAO, F11, ACSM2B, ALDH8A1, SLC38A3, GCKR, A1BG, APOA2, ACOT12, F13B,
SERPINF2, CYP8B1, HNF4A-AS1, CYP2A6, TFR2, ASGR1, EXOC3L4, AKR1D1, CYP4A11, CFHR2, AKR1C4, FETUB, HRG, ACOX2, ADH1A, AHSG, ARID3C, NAT2, SLCO1B3, SLC38A4, LINC02362, DPYS, LINC02428, F9, HAO2,
ANG, CYP4F2, FUOM, LINC01018, PGLYRP2, CYP2E1, HPD, LINC01831, LIPC, SLC25A47, SPP2, DCXR, SLC28A1, NPC1L1, UGT2B10, SERPINC1, HSD17B6, LBX2, CA5A, GLTPD2, TDO2, APOA5, RTP3, APOC1, GLYATL1,
VTN, ACADSB, LINC02484, XYLB, COLEC10, MASP2, LINC02027, CPS1, AZGP1P1, GLYAT, TTR, ASGR2, LINC01558, OTC, MBL2, C8A, APOC1P1, PLG, MST1, APOH, LECT2, TMEM82, NAGS, ITIH2, SLC30A10,
PON3, CYP4F3, APOA1, ABCC2, F2, IGFALS, PKLR, C8G, ITIH4, AMBP, HMGCL, RIDA, KDM8, LPA, TTPA, APCS, CPB2, SARDH, HABP2, SCP2, CYP27A1, KMO, SERPINA6, BHMT2, AMDHD1,
C5, TAT, CFHR3, HSD17B13, AGMO, SLCO1B1, RBP4, C8B, DHTKD1, FAM99A, SLCO1B7, LINC00939, SAA4, AFP, PLA2G12B, ACAA1, ZGPAT, ALB, IGSF23, TMEM220, ADRA1A, CFHR4, TMEM220-AS1, HGD, USH2A,
LINC01780, CES5A, SEC14L4, CFHR1, MLXIPL, PRAP1, SLC22A10, NR1I2, NADK2, SERPINA11, ADORA2A-AS1, CYP1A2, HSD11B1, SHMT1, CHRNA4, G6PC1, ORM2, HPX, BHMT, LEAP2, DECR2, DDTL, TMEM176A, ABCB4, SLC22A24,
GRHPR, ABCB11, SLC25A13, SEPHS2, APOF, SLC17A9, HULC, LINC01767, FYB2, LGSN, HPN, GRB14, KHK, SPRYD4, LIME1, DEPDC7, DMRTA1, OGFR-AS1, CPN2, GCHFR, ATF5, LINC02037, NUGGC, UGT2B4, SLC17A2,
LINC00870, ASL, C4BPB, ACMSD, SLC13A5, IL27, C9, PAQR9-AS1, LINC00574, TM4SF4, UGT2B15, SERPINA7, BDH1, IDO2, THPO, NR0B2, CYP4F11, TTC38, GOLT1A, PROX1, LINC01554, RFPL4A, CHST13, OSGIN1, PANK1,
PECR, GLDC, AFMID, MTARC2, ASPDH, LBX2-AS1, MGMT, CYP2C18, ABCC6P2, ITIH3, CFHR5, TMEM176B, PRODH2, HNF1A, PXMP2, CFI, NEU4, SLC26A1, TLCD4, GJB1, PBLD, GC, SLC16A13, SHFL, ZNF684
